# basal dendrite development

Organism: Sus scrofa
Source: Gene Ontology annotations
Aspect: biological process
Evidence codes: IEA electronic annotation

The process whose specific outcome is the progression of a basal dendrite over time, from its formation to the mature structure.

Genes annotated directly (1):
- NRP1 (neuropilin 1): involved in, IEA

Further genes annotated to more specific terms (1):
TAOK2

Identifier: GO:0150018
Parent terms: is a dendrite development
Child terms with annotated genes: basal dendrite morphogenesis (2)
